Organism: Mus musculus
Source: miEAA, GO Annotations indirect mature

microRNAs (5):
mmu-miR-1193-3p, mmu-miR-129-5p, mmu-miR-223-3p, mmu-miR-425-5p, mmu-miR-541-5p

microRNA set: relaxation of vascular associated smooth muscle (GO:0060087)
